regulation of Roundabout signaling pathway
Drosophila melanogaster, Gene Ontology annotations

Any process that modulates the frequency, rate or extent of the Roundabout signaling pathway.

Identifier: GO:0035386
Synonyms: regulation of Roundabout signalling pathway
Parent terms: is a regulation of signal transduction
Regulates: regulates Roundabout signaling pathway
Aspect: biological process
Evidence codes: IGI genetic interaction

Genes annotated directly (1):
- kuz (kuzbanian): involved in, IGI with robo1 PMID:20570941
